microRNA set: intracellular cyclic nucleotide activated cation channel complex (GO:0017071)
Species: Homo sapiens
Database: miEAA, GO Annotations indirect mature

microRNAs (41):
- hsa-miR-499b-5p
- hsa-miR-3611
- hsa-miR-6843-3p
- hsa-miR-1324
- hsa-miR-371b-5p
- hsa-miR-335-5p
- hsa-miR-4490
- hsa-miR-3177-5p
- hsa-miR-4646-5p
- hsa-miR-203b-3p
- hsa-miR-4713-3p
- hsa-miR-2116-3p
- hsa-miR-371a-5p
- hsa-miR-574-5p
- hsa-miR-4753-5p
- hsa-miR-619-5p
- hsa-miR-372-5p
- hsa-miR-769-3p
- hsa-miR-4314
- hsa-miR-3192-5p
- hsa-miR-892c-5p
- hsa-miR-484
- hsa-miR-6506-5p
- hsa-miR-3922-5p
- hsa-miR-4680-5p
- hsa-miR-373-5p
- hsa-miR-125b-5p
- hsa-miR-4494
- hsa-miR-3155a
- hsa-miR-638
- hsa-miR-616-5p
- hsa-miR-3185
- hsa-miR-3155b
- hsa-miR-3663-5p
- hsa-miR-6848-3p
- hsa-miR-6867-5p
- hsa-miR-1252-5p
- hsa-miR-7158-3p
- hsa-miR-6749-3p
- hsa-miR-450b-3p
- hsa-miR-204-3p
